Organism: Danio rerio
Source: Gene Ontology annotations
Aspect: molecular function
Evidence codes: IEA electronic annotation

Genes annotated directly (1):
- rad51 (RAD51 recombinase): enables, IEA

GO term: DNA strand exchange activity
Catalysis of the identification and base-pairing of homologous sequences between single-stranded DNA and double-stranded DNA.
Identifier: GO:0000150
Synonyms: recombinase activity
Parent terms: is a catalytic activity, acting on DNA
